# ionotropic glutamate receptor complex

Organism: Caenorhabditis elegans
Source: Gene Ontology annotations
Aspect: cellular component
Evidence codes: IEA electronic annotation; IPI physical interaction; ISS sequence or structural similarity

A multimeric assembly of four or five subunits which form a structure with an extracellular N-terminus and a large loop that together form the ligand binding domain. The C-terminus is intracellular. The ionotropic glutamate receptor complex itself acts as a ligand-gated ion channel; on binding glutamate, charged ions pass through a channel in the center of the receptor complex.

Genes annotated directly (3):
- glr-1 (Glutamate receptor 1): part of, IPI with sol-1, sol-2 (part of AVA) PMID:22958824; IEA; ISS PMID:7477293
- sol-1 (Suppressor of lurcher protein 1): part of, IPI with glr-1, sol-2 (part of AVA) PMID:22958824
- sol-2 (CUB domain-containing protein): part of, IPI with glr-1, sol-1 (part of AVA) PMID:22958824

Further genes annotated to more specific terms (1):
- stg-1 (STarGazin (mammalian calcium channel) homolog)

Identifier: GO:0008328
Parent terms: is a monoatomic ion channel complex; is a neurotransmitter receptor complex
Child terms with annotated genes: AMPA glutamate receptor complex (1)
